phosphatidylinositol transfer activity
Homo sapiens, Harmonizome dataset GO Molecular Function Annotations 2025

Link: http://amigo.geneontology.org/amigo/term/GO:0008526
Set type: molecular function
Association: gene-molecular function associations from curated gene annotations
Measurement: association by literature curation

Genes (11):
- C2CD2L (C2CD2 like)
- OSBPL2 (oxysterol binding protein like 2)
- PITPNA (phosphatidylinositol transfer protein alpha)
- PITPNB (phosphatidylinositol transfer protein beta)
- PITPNC1 (phosphatidylinositol transfer protein cytoplasmic 1)
- PITPNM1 (phosphatidylinositol transfer protein membrane associated 1)
- PITPNM2 (phosphatidylinositol transfer protein membrane associated 2)
- PITPNM3 (PITPNM family member 3)
- PLTP (phospholipid transfer protein)
- SYCP2 (synaptonemal complex protein 2)
- TIPE3 (TNF alpha induced protein 8 like 3)
